Organism: Mus musculus
Source: Gene Ontology annotations
Aspect: biological process
Evidence codes: IBA biological aspect of ancestor; IDA direct assay; IEA electronic annotation; IMP mutant phenotype; ISO sequence orthology; ISS sequence or structural similarity; NAS non-traceable author statement; TAS traceable author statement

Genes annotated directly (29):
- Ints13 (integrator complex subunit 13): acts upstream of or within, ISO
- Stil (Scl/Tal1 interrupting locus): acts upstream of or within, ISO PMID:22349705 | involved in, IBA
- Clasp1 (CLIP associating protein 1): involved in, ISO
- Incenp (inner centromere protein): involved in, NAS PMID:17956729
- Cep126 (centrosomal protein 126): involved in, IEA; ISS; ISO
- Dctn6 (dynactin 6): acts upstream of or within, IDA PMID:23455152 | involved in, IBA
- Poc1a (POC1 centriolar protein A): acts upstream of or within, IMP PMID:26496357
- Dctn2 (dynactin 2): involved in, IBA; IEA; ISO
- Tacc3 (transforming, acidic coiled-coil containing protein 3): involved in, IEA
- Efhc1 (EF-hand domain (C-terminal) containing 1): involved in, ISS; IBA; ISO
- Pcnt (pericentrin (kendrin)): acts upstream of or within, IMP (occurs in fibroblast) PMID:25220058 | involved in, IBA
- Map4 (microtubule-associated protein 4): acts upstream of or within, IDA PMID:21822276; ISO PMID:21822276
- Wdr62 (WD repeat domain 62): acts upstream of or within, ISO | involved in, IBA
- Clasp2 (CLIP associating protein 2): involved in, ISS; ISO
- Tacc2 (transforming, acidic coiled-coil containing protein 2): involved in, IEA
- Aurkb (aurora kinase B): involved in, NAS PMID:17956729; IBA
- Bccip (BRCA2 and CDKN1A interacting protein): involved in, IMP PMID:28394342; IEA; ISO
- Tacc1 (transforming, acidic coiled-coil containing protein 1): involved in, IEA
- Eml1 (echinoderm microtubule associated protein like 1): involved in, IMP PMID:24859200
- Nin (ninein): acts upstream of or within, IMP (occurs in nucleus) PMID:27565344
- Birc5 (baculoviral IAP repeat-containing 5): involved in, NAS PMID:17956729
- Tubg1 (tubulin, gamma 1): involved in, TAS PMID:15007207; IBA
- Cenpe (centromere protein E): involved in, ISO
- Cdca8 (cell division cycle associated 8): involved in, NAS PMID:17956729
- Cfap100 (cilia and flagella associated protein 100): involved in, IMP PMID:40593606; ISO
- Aurka (aurora kinase A): acts upstream of or within, IMP (occurs in early embryonic cell (metazoa)) PMID:18345035; IMP (occurs in mouse) PMID:18801727 | involved in, IBA
- Plk2 (polo like kinase 2): involved in, IMP PMID:12897130; ISS; IBA; IEA; 1 more
- Stmn1 (stathmin 1): acts upstream of or within, ISO
- Cdkl5 (cyclin dependent kinase like 5): involved in, ISS; ISO

Genes annotated directly: involved in, IBA (14):
- Cenph (centromere protein H)
- Tubg2 (tubulin, gamma 2)
- Aurkc (aurora kinase C)
- Ptpa (protein phosphatase 2 protein activator)
- Cep57 (centrosomal protein 57)
- Cep57l1 (centrosomal protein 57-like 1)
- Nuf2 (NUF2, NDC80 kinetochore complex component)
- Dync1h1 (dynein cytoplasmic 1 heavy chain 1)
- Ckap5 (cytoskeleton associated protein 5)
- Dlgap5 (DLG associated protein 5)
- Kif4 (kinesin family member 4)
- Plk3 (polo like kinase 3)
- Plk1 (polo like kinase 1)
- Plk5 (polo like kinase 5)

Genes annotated directly: involved in, ISS; IEA; ISO (7):
- Ccdc66 (coiled-coil domain containing 66)
- Gpsm2 (G-protein signalling modulator 2 (AGS3-like, C. elegans))
- Kif2a (kinesin family member 2A)
- Ndc80 (NDC80 kinetochore complex component)
- Nudc (nudC nuclear distribution protein)
- Spc25 (SPC25, NDC80 kinetochore complex component, homolog (S. cerevisiae))
- Tbce (tubulin-specific chaperone E)

Genes annotated directly: involved in, IEA; ISO (6):
- Ccnb1 (cyclin B1)
- Fam110a (family with sequence similarity 110, member A)
- Ilk (integrin linked kinase)
- Map1s (microtubule-associated protein 1S)
- Rcc1 (regulator of chromosome condensation 1)
- Sbds (SBDS ribosome maturation factor)

Complexes and other annotated entities (1):
- Chromosomal passenger complex: involved in, NAS PMID:17956729

Further genes annotated to more specific terms (50):
Aaas, Abraxas1, Abraxas2, Afg2b, Arhgef10, Ccdc61, Cdc20, Cep192, Chek2, Ckap2l, Cltc, Flna, Golga2, Kansl1, Kansl3, Khdc3, Kif11, Kif15, Kif23, Kif3b, Kifc1, Kifc5b, Kpnb1, Lsm14a, Map10,
Map9, Misp, Mybl2, Mzt1, Nek2, Pibf1, Poldip2, Prc1, Prickle1, Rab11a, Racgap1, Rangrf, Rhoa, Smc1a, Smc3, Snhg15, Spast, Spice1, Stag1, Stag2, Tpx2, Uhrf1, Vcp, Wrap73, Zfp207

GO term: mitotic spindle organization
A process that is carried out at the cellular level which results in the assembly, arrangement of constituent parts, or disassembly of the microtubule spindle during a mitotic cell cycle.
Identifier: GO:0007052
Synonyms: mitotic spindle organisation; spindle organization and biogenesis during mitosis
Parent terms: is a spindle organization; is a microtubule cytoskeleton organization involved in mitosis
Child terms with annotated genes: mitotic spindle elongation (9); mitotic spindle disassembly (3); mitotic spindle assembly (57)
